# BL4893 (CDC20)

Organism: Homo sapiens
Source: Harmonizome dataset NURSA Protein Complexes
Set type: protein complex
Association: protein-protein complex associations by identification of protein in complex recovered using IP-MS
Measurement: protein complex by immuno-precipitation followed by mass spectrometry

Genes (82):
ACTG1, AHCY, ALDOA, ANAPC7, ANXA2, AP1M1, BUB1B, CCT4, CDC16, CDC20, CDC23, CDC27, CLTC, DCD, DDX17, DDX5, DSG1, DSP, DST, EEF1A1, EEF1A2, ENO1, FYCO1, GAPDH, GCC2,
GRIPAP1, GTF2IRD1, HMBOX1, HNRNPU, HSP90AA1, HSP90AB1, HSPA1B, HSPA1L, HSPA2, HSPA5, HSPA6, HSPA8, KCTD9, MAD2L1, MYH9, NUMA1, PCNX3, PEX6, PFDN2, PFDN6, PIH1D1, POLR1C, PPIA, PRDX1, PSME3,
RAN, RBBP7, RNH1, RPAP3, RPS3, RUVBL1, RUVBL2, SEPTIN7, SFPQ, SMARCE1, SMC1A, SNRPD3, SNRPE, SNRPN, SOD1, SPTBN1, TAF10, TARDBP, TPI1, TPR, TUBA1C, TUBA3E, TUBB, TUBB4B, TUBB6,
TXN, UBA52, UBQLN1, URI1, UXT, WDR19, YWHAG
